# regulation of calcium ion transport

Organism: Homo sapiens
Source: Gene Ontology annotations
Aspect: biological process
Evidence codes: IBA biological aspect of ancestor; IDA direct assay; IEA electronic annotation; IGI genetic interaction; IMP mutant phenotype; ISS sequence or structural similarity; TAS traceable author statement

Any process that modulates the frequency, rate or extent of the directed movement of calcium ions into, out of or within a cell, or between cells, by means of some agent such as a transporter or pore.

Genes annotated directly (14):
- PLN (phospholamban): involved in, IDA PMID:22427649; IDA PMID:26673394; ISS
- CASR (calcium sensing receptor): involved in, IBA
- ANK2 (ankyrin 2): involved in, IGI with UniProtKB:Q8C8R3 PMID:12571597; IGI with UniProtKB:Q8C8R3 PMID:15178757
- EPB41 (erythrocyte membrane protein band 4.1): involved in, ISS
- CAMK2G (calcium/calmodulin dependent protein kinase II gamma): involved in, TAS PMID:15294044
- CAMK2B (calcium/calmodulin dependent protein kinase II beta): involved in, TAS PMID:15294044
- SLN (sarcolipin): involved in, ISS
- GRIN3B (glutamate ionotropic receptor NMDA type subunit 3B): involved in, IEA; ISS PMID:11735224
- BCL2 (BCL2 apoptosis regulator): acts upstream of or within, IDA PMID:8022822
- STIM1 (stromal interaction molecule 1): involved in, IDA PMID:16005298; IEA
- ORAI1 (ORAI calcium release-activated calcium modulator 1): involved in, IMP PMID:16921383
- TMX1 (thioredoxin related transmembrane protein 1): involved in, IDA PMID:27502484
- CACNA2D1 (calcium voltage-gated channel auxiliary subunit alpha2delta 1): involved in, IDA PMID:1309651
- SRI (sorcin): involved in, IMP (occurs in muscle cell) PMID:12754254; IMP PMID:17130302

Genes annotated directly: involved in, IEA (7):
GNAI2, OPRD1, CXCL12, STIM2, RGS4, PKD2, ADORA2A

Complexes and other annotated entities (1):
- Cardiac phospholamban complex: involved in, IDA PMID:26673394

Further genes annotated to more specific terms (189):
ADCYAP1R1, ADRA2A, AFG3L2, AKAP5, AKAP6, APLNR, ASPH, ATP1A2, ATP1B1, ATP2A1, ATP2B1, BDKRB1, BIN1, CACNA1C, CACNA1D, CACNA1F, CACNB1, CACNB2, CACNG1, CACNG6, CALCA, CALM1, CALM2, CALM3, CALML3,
CAMK2A, CAMK2D, CAPN3, CASQ1, CASQ2, CAV1, CAV3, CBARP, CCL2, CCL3, CCL4, CCL5, CCR1, CD19, CD4, CD84, CEMIP, CLIC2, CRACR2A, CREB3, CRHR1, CTNNB1, CX3CL1, CXCL10, CXCL11,
CXCL9, CXCR3, DHRS7C, DIAPH1, DMD, DRD1, EFHB, EGF, EPO, EPPIN, F2, F2R, F2RL3, FCRL3, FFAR1, FKBP1A, FKBP1B, FKBP1C, FMR1, FYN, G6PD, GCG, GPER1, GPR35, GRAMD2A,
GRIN1, GRM6, GSTM2, GSTO1, HCRT, HES1, HOMER1, HOMER2, HOMER3, HRC, IL13, INPP5K, ISL1, ITGB3, JPH1, JPH2, JPH3, JPH4, KCNK16, KCNN4, LACRT, LGALS3, LILRA2, LILRA5, LILRB1,
LILRB2, LPAR3, LYN, MCHR1, MCUB, MIR1-1, MIR133A1, MIR200C, MIR208A, MIR208B, MIR21, MIR328, MIR34A, MIR424, MIR499A, MIR93, MRLN, MS4A1, MYLK, NOS1, NOS1AP, NPPA, NPSR1, NTSR1, P2RX1,
P2RX2, P2RX3, P2RX4, P2RX5, P2RX7, P2RY6, PACSIN3, PDE4B, PDE4D, PDGFB, PDGFRB, PDPK1, PLA2G1B, PLCG1, PLPP4, PML, PPP3CA, PPP3CB, PPP3CC, PPP3R1, PPP3R2, PRKACA, PRNP, PSEN2, PTK2B,
RGS9, RYR2, SARAF, SELENON, SEMG1, SESTD1, SLC30A1, SLC8A1, SLC8B1, SNCA, SPG7, STC1, STRIT1, SUMO1, TGFB1, THY1, TLR9, TMBIM6, TMEM38A, TMEM38B, TOR2A, TRDN, TRPC1, TRPC3, TRPC6,
TRPV2, TRPV3, TSPAN18, TSPO, UBASH3B, UBQLN1, UBR3, UCN, UCP2, VDAC1, WFS1, WNK3, XCL1, YWHAE

Identifier: GO:0051924
Synonyms: regulation of calcium transport
Parent terms: is a regulation of metal ion transport
Regulates: regulates calcium ion transport
Child terms with annotated genes: negative regulation of calcium ion transport (53); positive regulation of calcium ion transport (92); regulation of calcium ion import (44); regulation of calcium ion import into sarcoplasmic reticulum (5); regulation of calcium ion transmembrane transport (136); regulation of store-operated calcium entry (12)
